Organism: Homo sapiens
Source: Enrichr library GTEx Tissues V8 2023
Set type: genes expressed above or below average in a tissue or tissue sample
Resource: https://gtexportal.org/home/

Up-regulated or higher (100):
GPR142, CSF1R, TM4SF18, CRIPTO, LRTM1, ZBP1, PDLIM2, CD5L, FHOD1, MIXL1, PSTPIP2, CABP4, DNASE1L3, FCRL3, LAX1, CNR2, NPY1R, FGD2, FCRL1, NOX5, P3H2, NOS3, NTN4, STAB2, CXCR5,
MPEG1, DLL1, LIPA, GDPD2, NR5A1, CDCP2, CD8A, CCL14, CD79B, CASP10, EMID1, C1QB, UNC93B1, GIMAP1, CCL24, S100Z, SLC9A5, CD38, FAM43A, P2RX5, IL10RA, SIGLEC12, HMOX1, CD1D, FCRL5,
CD180, LILRB1, CXCL13, CARD9, STAB1, C1QA, TMC8, C1QC, BTN3A1, CXCL6, TRAPPC3L, KAZALD1, MZB1, TXNDC5, EXOC3L1, TMEM26, MS4A7, CPLX3, P2RY6, SPIC, VCAM1, GDPD5, PARP15, PRR5L, PIM2,
NLRC3, CD72, HYAL2, LILRB5, DERL3, CCM2L, CD4, CETP, OR5AK2, RENBP, TAS1R3, SEMA3D, OR9G4, FAM9C, EPHA8, HYAL1, PITPNM3, ITGAD, TMEM156, ABI3, TLX1, CD163L1, HLA-DOB, ACKR5, FLI1

Gene list: Spleen Female 30-39
